# congenital disorder of glycosylation type IIk

Organism: Homo sapiens
Source: Alliance of Genome Resources disease annotations
Evidence codes: IAGP association of genotype and phenotype; IEA electronic annotation

A congenital disorder of glycosylation type II that has material basis in an autosomal recessive mutation of the TMEM165 gene on chromosome 4q12.

Associated genes (1):
- TMEM165 (transmembrane protein 165): implicated via orthology, IEA based on GDT1 (Sce) | implicated, IAGP

Identifier: DOID:0070263
Synonyms: carbohydrate deficient glycoprotein syndrome type IIk; CDG2k; CDG IIk; CDGIIk; CDG syndrome type IIk; congenital disorder of glycosylation type 2K
Parent terms: is a congenital disorder of glycosylation type II; is a autosomal recessive disease
